RNA-binding protein and cell line: PCBP1 HepG2
Species: Homo sapiens
Database: ENCODE eCLIP, as collected in the RBP Gene Set Collection v1.0
Content: genes whose RNA carries reproducible eCLIP peaks of the protein in the named cell line

Bound RNAs (434):
EIF4G1 MARCHF6 KRT8 APOA2 SH3BP4 BAG6 SLC22A31 SLC16A3 WNK4 SLC29A4 HNRNPA0 ABHD14B APOC3 ATP1A1 BCL2L1 SNHG14 HNRNPK CAMK2N1 GALNT2 ERBB3 C20orf96 PKM ARHGDIA IGF2 GORASP2
HM13 NSMF CHRD ETS2 TP53INP2 COX6B1 SLC25A1 CAPNS1 REEP6 RAD23B FMC1 RAB11B GSN RPN2 FTH1 ATP5MC2 HOOK2 SERPIND1 SLC7A5 SCARB1 SNX17 COL18A1 FGA INS-IGF2 ITPR2
FGFR4 EIF4G2 FASN FADS2 BPIFB2 MTSS2 P4HB KIAA2013 PCBP2 BLOC1S5-TXNDC5 CALR SEZ6L2 PRRC2A AFP DUSP9 RETREG2 IGF1R CYP2W1 MYADM AP2M1 TM9SF2 HNRNPUL1 HLA-C ZNRF3 CFL1
AGRN CYBA FKBP1A CD276 FBXO31 VWCE GPC3 BACC1 STT3A PTMS TIMP3 PTPN23 ZMIZ1 LRP1 SERINC2 MICU1 SCD NCSTN ZFP36L2 SLC6A8 NKD1 RTKN CNPY3 ENTREP3 CANX
ITM2C SCAMP4 DDB1 ETV4 POR TTYH3 SLC2A1 ALDOA CD7 NHSL1 PAK2 IGSF8 RAVER1 PFN1 ACTN4 GHDC ARFGEF2 UBE2R2 GAPDH SNX6 AGT POLR2A MAZ GNAS TOMM6
MMP15 CKAP4 CDK18 ACTB KLHL21 MAN1A1 UCKL1 PPP4C CD74 TNFRSF1A HDAC4 BCAM C2 TAPBP PRDX2 P4HA1 SF1 STK40 UBE2D2 SLC38A10 HMGA1 FBXO11 CRTAP CLSTN3 ANPEP
PLXNB1 TCF25 SPTBN1 GRN ATP1B1 FLNA RNASEK-C17orf49 PABPN1 SAR1A CHPF NINJ1 ATP6V1G2-DDX39B BCAP31 KDELR1 TM9SF4 USP34 PABPC1 ZYX SLC13A5 NEDD4L AFMID IFITM3 SOX12 PPP3R1 DLK1
PTPRN2 NHERF1 ESPN DOT1L GTPBP3 USP22 GET4 DCTN1 CYB5R3 CLTC H2AX GJB1 ZNF444 OS9 ERBB2 CRLF1 ASGR2 KDM5C SERPINF2 NFE2L1 MDK STAU1 SERF2 ACAP3 APOC1
RHOB ACSL4 CTSB FN3K RTN3 PABIR2 ATG4B A2M SERPINA5 NUTF2 TMBIM6 MYH9 PABPC1L MLEC ETFB FKBP8 SLC38A3 GAMT SLC9D1 PNRC1 CTNND1 SEC31A PRPF8 SEMA6B B4GALT1
GMDS SUN1 PTTG1IP ERGIC1 GPR107 MMP25-AS1 RTN4 ARAP1 TRIM28 C6orf62 COASY EEF2 AHSG TCF12 SLC39A14 TRIM8 PCGF2 PRKACA RALY YWHAE LYPLA2 PRKAR1A H1-10 ZNF512B KHSRP
KLHDC3 SREBF1 ECH1 TKFC PRDX5 FNDC3B INO80E TMED5 ACTG1 FTL LAMA5 HYOU1 ATXN2L EML4 BSG NCLN SDF4 SEMA4G IGFBP1 NME4 UPF1 CALM3 CST3 APOC4-APOC2 TIAL1
PRKCSH MAP4 VAMP2 TPI1 FGFR3 MLXIPL ABCC6 CABLES1 IFITM2 OTUB1 BCL2L2-PABPN1 LENG8 EPN1 MICAL3 ROCK2 VTN GPI LTBP3 HLA-A VWA1 PLAGL2 DAG1 ASPSCR1 MAPK1IP1L NUCB1
ARFGAP1 APOA1 SLC1A5 TNRC18 OGT OBSL1 ATP11A CLIC1 HSP90AB1 PA2G4 APOC2 CLSTN1 HNF1A-AS1 SNRPB BAZ2A CTSD RTN4RL2 LGALS3BP NRBP1 PTBP1 TTR VAT1 NFAT5 GLUD1 CTDSP1
NRSN2 ERP29 ATN1 IL32 HDLBP CPNE1 DHCR7 KANSL1 HOOK3 APOE L3MBTL1 TLN1 EXOC3L4 GRINA AGPAT1 SNRPA MARCKSL1 PIK3R2 MPST FKBP10 SRCAP R3HDM2 SERPINE1 UBA1 PTK7
WBP2 MCTS2 EIF5A SLC3A2 KMT2D SYVN1 ST6GAL1 SLC37A4 FOXP4 G6PC3 C3 CIDEB JUND EPHX1 CX3CL1 PSAP AMBP POFUT1 U2AF2 PROX1 NPTXR ERF CTSH RBP4 HNF4A
POLR2E DIAPH1 PLBD2 PPME1 PLD3 RBCK1 SOX9 CD151 DYNLRB1 PCBP4 PLEKHB1 RER1 DLGAP4 CCNI ENO1 TCEA2 MIDN SDC2 TGOLN2 GPX3 RAB11FIP3 MCRIP1 RPL10A DDX39B CLPTM1
LUC7L2 TXNDC5 SERPINA1 SEPTIN9 CDK4 SPEN MPZ SRRM2 CTDNEP1 RABGGTA TLK1 ARHGEF10L ATP6V0C TMEM214 UBL5 TUBB WNK2 NID1 OAF ERGIC3 FDFT1 FTCD SREBF2 GANAB DHCR24
NOTUM CMIP CPE RNASEK APOH YIPF3 RPLP1 NLGN2 OXA1L
